Organism: Homo sapiens
Source: Enrichr library Rummagene kinases
Set type: gene sets mined from supplementary tables of open-access papers
Resource: https://rummagene.com/

Genes (34):
ABL1, ADAM10, ADAM11, ADAM8, ARHGEF12, ARHGEF6, BMP5, CFL2, EPHA4, EPHA7, GLI3, GNAI1, ITGB4, KLC1, MKNK1, NCK2, NFAT5, NRP1, PIK3R1, PIK3R4, PIK3R5, PLCB3, PLXNA2, PLXNC1, RAF1,
RAP1B, RAP1BL, RND1, ROBO1, SEMA4B, SRGAP2, TUBA1C, TUBB1, WNT8A

Set: PMC4640865-pone.0142693.s006.docx-0-EPHA1 EPHA1
Study: PMC4640865
